# FOSL1 (FOS like 1, AP-1 transcription factor subunit)

Organism: Homo sapiens
Source: ChEA3 tissue library, adipose
Content: genes co-expressed with the factor in samples of this tissue

Co-expressed genes (300):
HMGA1, PFKP, PLEKHN1, LMNB2, CDC25A, TNFRSF12A, GAPDH, SACK1G, SH2D5, UBE2S, CKAP2L, RAD51, SKA3, CDCA4, NUF2, HPDL, AURKA, TRIP13, SLC16A3, KIF18A, KIF23, SHCBP1, POC1A, CIP2A, BUB1,
LRRC59, ITGA5, ARHGAP11A, PDLIM4, SPDL1, CDC45, CKS2, NOLC1, MELK, PLEK2, PAICS, TPBG, PKMYT1, HMGA2, IL12A, FLNC, HS3ST3A1, PIMREG, CDC6, CKAP4, SLC35F2, CENPO, RAI14, GPRIN1, NIBAN2,
CDCA2, HK1, RAD54L, FJX1, PHLDA2, RANGAP1, MAD2L1, ERCC6L, TOMM34, KPNA2, GINS2, VEGFC, TUBA1C, KRTAP2-3, SLC7A1, NCS1, MND1, PBK, KLF16, RIN1, TEDC2, TTK, RUMY3, TPI1, CDCA8,
KIFC1, CBARP, CENPA, CTPS1, SEMA7A, UCK2, PHLDA1, DIAPH3, KIF2C, EXO1, ERCC2, CCNA2, CALR, DNMT1, ORC1, ZWILCH, E2F7, DEPDC1, CEP55, AC243687.1, EME1, ARSJ, PRR11, UBE2T, DLGAP5,
ARSI, RPSAP52, NEIL3, FOXL1, NCAPG, ZWINT, MSANTD3, ANLN, EVA1A, HJURP, VARS1, TLCD3A, TK1, CDCA5, STEAP1B, DBF4, HASPIN, DTL, POLE2, WDHD1, APCDD1L, NEK2, SACK1D, PTTG1, RGMB,
SERPINE1, MTFR2, SPAG5, SPHK1, DDX21, GPR3, CDCA7, RIBC2, KIF11, SRPK1, WDR4, RELL2, ACOT7, FBXO5, ESPL1, RAB3B, MBOAT7, PANX1, PSRC1, NIP7, RAN, PRC1, HMMR, PSMD2, NT5E,
GTSE1, KIF14, CANT1, ECT2, CCNB2, HAS2, EIF5A, RP4-539M6.19, SMS, JPT1, KIF15, KIF4A, STX1A, CDC20, TROAP, EBNA1BP2, RRM2, CENPE, NACC1, LIMK1, FANCI, MCM10, PLAUR, BLM, KCTD5,
PLK1, TSR1, TYMS, CENPM, ATAD2, PLK4, WDR1, FIBCD1, WDR54, KCTD17, BDKRB1, WNK4, MCM4, INCENP, POP1, DHX37, LOXL2, TMEM132A, CDCP1, SERPINB8, NETO2, NUDCD1, GDNF, STC1, CDC25C,
UBE2C, FANCA, PFKFB4, TMEM171, DDIAS, ASPHD1, CDT1, MCM2, TPX2, ATAD3A, CLIP2, PARPBP, RP11-312J18.5, PGAM1, IPO4, OXCT2, CAMK1G, SIPA1L3, MKI67, IKBIP, PRKCA, BEX1, POLQ, POLD1, C12orf75,
FAM167A, EMC1, CENPF, LIG1, RP11-404P21.8, ACTG1, CCNE1, SNRPB, CCL7, PDIA4, PMAIP1, FANCB, MFSD2A, PAK4, TWNK, DEPDC1B, ERFE, VASN, PLIN3, RAD51AP1, BRIP1, ENO2, DEPDC7, SYNJ2, RACGAP1,
IGF2BP2, SLC17A9, CEND1, TACC3, CDC7, KNSTRN, KIF20B, RUVBL1, FOXM1, ALYREF, PVR, NAGS, PIP5K1A, COL13A1, MANF, DRAP1, STYK1, ADORA2B, KIF3C, MEAK7, CSE1L, RBBP8, KNL1, GALNT6, GTPBP4,
PERM1, GOT2, NTMT1, AGPAT5, CCT2, P4HB, SLC39A14, SEC14L2, MYPN, TICRR, MFSD2B, RAVER1, ENO1, SSR3, THOP1, TRIM28, NOL6, RUMY2, GPSM1, SHB, EIF3B, GNPNAT1, TMEM158, ANO7, CLDN11
